Phenotype: abnormal extracellular matrix morphology
Species: Rattus norvegicus
Database: Rat Genome Database, Mammalian Phenotype annotations
Description: any structural anomaly of the structure lying external to one or more cells, which provides structural support for cells or tissues; in mammals, the extracellular matrix is completely external to the cell
Identifier: MP:0013258
Parent terms: is a cellular phenotype
Child terms with annotated genes: cardiac interstitial fibrosis (3)

Genes whose perturbation gives this phenotype (1):
- Cyp2j4 (cytochrome P450, family 2, subfamily j, polypeptide 4): PMID:29656108

Further genes annotated to more specific terms (3):
- Zbtb16 (zinc finger and BTB domain containing 16)
- Dmd (dystrophin)
- Ubd (ubiquitin like modifier D)
